NONHSAG018858
Homo sapiens, miEAA, NPInter precursor

microRNAs (10):
hsa-mir-107, hsa-mir-137, hsa-mir-148b, hsa-mir-194-2, hsa-mir-30c-1, hsa-mir-32, hsa-mir-320a, hsa-mir-411, hsa-mir-421, hsa-mir-6838
